Structure: ILshVR
Species: Caenorhabditis elegans
Database: WormBase anatomy annotations
Description: Inner labial sheath
Identifier: WBbt:0004523
Parent terms: is a IL sheath cell; part of IL sensillum ventral right; part of anterior ganglion (ant)

Genes expressed here (4):
- inx-13 (Innexin): WBPaper00034741 | enriched, WBPaper00061340
- lin-29 (C2H2-type domain-containing protein;Zinc finger transcription factor lin-29): WBPaper00003403
- nhr-67 (Nuclear hormone receptor family member nhr-67): WBPaper00035106 | enriched, WBPaper00065841
- ptr-10 (SSD domain-containing protein): WBPaper00031917 | enriched, WBPaper00061340

Genes expressed here: enriched, WBPaper00061340 (277):
ZK896.5 swt-2 F35H8.2 cutl-24 kup-1 dbd-14 ifa-4 let-4 ZC412.5 C09F12.2 K12G11.6 acl-11 magi-1 ugt-55 C09F5.1 F54D12.2 T04C12.8 fbxb-24 pugs-4 kri-1 ttr-18 K02G10.5 nhr-55 marc-4 sdz-33
C06E4.2 fem-3 nhr-23 srlf-31 nhr-58 Y12A6A.1 dap-1 lact-2 M03F8.5 C01B10.11 nas-13 obr-2 gly-3 W07G4.8 F53B3.3 aff-1 F26D11.1 M03E7.2 C01C10.2 gmeb-3 str-169 F59B2.14 C04A11.1 C01F1.5 suox-1
pros-1 exc-7 uig-1 Y71F9AL.10 C38C3.6 gst-21 egl-38 nex-3 npr-36 dhsl-4 Y54G2A.11 T23F2.3 scly-1 faah-4 K11G9.5 ceh-31 F44D12.6 perm-5 M05B5.3 oac-46 Y34B4A.4 nhr-91 ZC449.4 lgc-27 pqn-83
F09C6.11 F20G2.3 ZK563.2 ZC449.5 C02F12.8 W09G12.10 clp-7 C26B9.6 F08G12.11 aqp-2 nhr-49 mam-8 F52C9.5 nhr-183 ttr-51 BE10.4 cutl-21 mab-31 lpr-4 T19D12.6 gst-28 madf-1 F47H4.2 C09B8.8 spig-1
T04C12.11 blmp-1 R11G1.2 T25B9.12 fbxo-11.2 atgp-2 F58E6.11 C49C3.15 F46G11.2 Y110A2AL.4 col-98 clp-10 nhr-126 zmp-5 lipl-6 lpr-3 che-14 F59F5.7 F22B7.1 spp-19 F26F12.3 C23H3.2 ZC84.7 nhr-61 frl-1
par-3 F13E9.11 dis-3 srj-38 T27E9.6 fln-2 cdh-3 gcy-22 ttr-31 srx-74 phaf-1 ptr-22 R08A2.5 hsp-43 fbxb-2 Y38A10A.11 lfi-1 Y57E12AR.1 K02E10.6 cutl-28 flcn-1 dyf-4 C49C8.8 twk-16 F33G12.6
fmo-2 Y22D7AL.6 Y32G9B.1 mex-3 ZK131.11 sra-32 T07F12.1 hhat-1 bed-3 T10B5.10 ZC412.10 C45E5.1 Y20F4.4 zig-8 gst-10 magu-2 grl-1 gst-5 F53E4.2 H05C05.4 T19C3.4 C26B9.3 lpr-6 F57G12.2 dhs-3
srx-76 Y40B10A.9 inx-12 C43D7.4 C11H1.7 ZK546.2 fmo-4 Y54G2A.26 C25E10.5 F13H10.6 ttr-26 srx-18 nhr-56 nhr-221 fox-1 T13C2.2 mup-4 bug-1 C08G9.2 R05G6.10 ttr-43 lgc-33 ZK1128.7 T03D8.6 ltd-1
mca-2 moc-6 fbxb-36 dma-1 C54F6.12 clc-5 wrk-1 C03G6.17 nlp-16 R01H10.4 ptr-15 srg-23 Y69H2.3 tth-1 ttr-15 cyp-33A1 gegf-1 nlp-57 F14D7.2 trpa-2 phlp-2 lgl-1 F16F9.4 hgap-2 ifb-1
C17G1.5 best-13 clc-8 T23B3.2 hil-7 C11H1.9 exc-12 cyld-1 F54C8.6 ZK856.7 R09A8.5 mfb-1 mom-1 hrg-1 ifa-1 exc-1 ztf-1 inx-5 mnr-1 C54G4.7 srd-54 his-48 sru-27 lpr-1 cepr-104.2
hum-2 hhat-2 sel-7 F11E6.8 let-653 pac-1 Y38H6A.5 R03A10.5 T01C8.2 ZK688.7 hot-6 lron-14 zfh-2 kcc-3 sdz-6 vet-2 atf-8 F10E9.12 cyp-29A2 syx-2 txt-17 flp-15 W03G11.4 K09H11.9 snf-3
col-9 T02B11.6

Genes expressed here: enriched, WBPaper00061340; WBPaper00065841 (19):
axl-1, C07A9.12, C30F12.5, clc-2, col-177, D2030.12, ddo-3, F32A5.4, F55D12.1, gmap-2, gpx-5, gst-35, pqn-35, rdy-2, slt-1, srlf-1, T05A7.7, W06A11.1, ZK470.14

Genes expressed here: enriched, WBPaper00065841 (180):
F59E11.7, nhr-57, T25G12.3, ZK669.3, kin-15, nas-8, F59B10.5, F36H1.12, col-34, cyp-42A1, ptr-14, F58E6.13, glr-4, Y57G11A.4, T06A4.3, twk-5, pugs-8, T06A4.1, anr-29, F55H12.2, K01A2.5, tag-290, linc-41, T10H9.8, F59B10.4,
gly-6, F41D9.2, Y48G1BR.1, F43C9.1, cyp-36A1, pugs-2, T03F6.10, klf-3, nid-1, srp-6, col-3, pqn-37, vem-1, nlp-48, glb-1, gst-19, R07A4.2, F20A1.6, fkb-7, C15H9.4, pugs-5, efhd-1, W01A8.6, hmit-1.3, ugt-49,
K10D3.6, rhy-1, Y73B6BL.44, spig-16, linc-84, cnc-10, Y97E10AR.2, C16B8.2, fbxa-43, F45E4.5, srbc-67, ptr-8, cubn-1, tyr-2, sqrd-1, cnc-11, mpst-3, rap-3, sox-4, F32D8.7, Y50E8A.1, ugt-11, F58A3.3, C16D9.9, K08H10.6,
F56H9.6, ttr-33, lron-9, F53H4.3, aqp-6, F13D11.4, F59E11.6, lfe-2, C18B10.6, brp-1, nhr-93, F58E6.4, grh-1, col-69, lips-10, F13H10.1, ugt-37, C04F12.16, pugs-11, C39E9.8, cutl-14, ceh-27, R03E9.9, F18E9.4, Y46H3C.7,
C34C6.3, H12I13.6, ZC434.9, arrd-10, pana-1, C08B6.10, sas-5, Y105E8B.9, gst-30, Y105C5A.8, col-186, Y47G6A.19, B0416.7, mct-6, dgtr-1, F25B5.3, F53F4.2, H14N18.4, col-150, best-22, T26C5.4, lin-1, C54D10.9, T08B1.4, R05H11.2,
del-5, lgc-1, K08B4.7, F08C6.5, nhr-135, Y105E8B.10, T01D1.3, twk-1, ptr-11, F55H12.4, cysl-2, lips-17, acp-6, C05D10.4, E01G4.3, glam-2, dve-1, K01A6.6, taf-7.1, srt-25, rips-1, faah-1, grl-14, dbd-5, C25E10.4,
sta-2, dhs-12, fat-6, pept-2, ZC443.1, F54C1.1, gmap-1, Y105C5B.5, R148.5, col-149, amx-2, ugt-53, gpa-12, T11G6.3, srb-16, lon-1, best-21, F35E12.4, emb-8, pals-38, Y105C5A.25, dhs-15, T23B12.5, F10D7.11, F41E6.1,
ttm-1, srsx-34, Y37D8A.3, epic-3, Y11D7A.10
